# Dravet syndrome

Organism: Rattus norvegicus
Source: Alliance of Genome Resources disease annotations
Evidence codes: IEA electronic annotation

A developmental and epileptic encephalopathy characterized by onset of seizures that are usually refractory to treatment in the first year of life after normal early development and impaired psychomoter development starting around the second year of life that has material basis in heterozygous mutation in the SCN1A gene on chromosome 2q24.

Associated genes (11):
- Cacna1a (calcium voltage-gated channel subunit alpha1 A): implicated via orthology, IEA based on cacna1aa (Dre)
- Scn10a (sodium voltage-gated channel alpha subunit 10): implicated via orthology, IEA based on para (Dme)
- Scn11a (sodium voltage-gated channel alpha subunit 11): implicated via orthology, IEA based on para (Dme)
- Scn1a (sodium voltage-gated channel alpha subunit 1): implicated via orthology, IEA based on SCN1A (Hsa), Scn1a (Mmu), para (Dme), scn1lab (Dre)
- Scn2a (sodium voltage-gated channel alpha subunit 2): implicated via orthology, IEA based on para (Dme), scn1lab (Dre)
- Scn3a (sodium voltage-gated channel alpha subunit 3): implicated via orthology, IEA based on para (Dme), scn1lab (Dre)
- Scn4a (sodium voltage-gated channel alpha subunit 4): implicated via orthology, IEA based on para (Dme)
- Scn5a (sodium voltage-gated channel alpha subunit 5): implicated via orthology, IEA based on para (Dme)
- Scn7a (sodium voltage-gated channel alpha subunit 7): implicated via orthology, IEA based on para (Dme), scn1laa (Dre), scn1lab (Dre)
- Scn8a (sodium voltage-gated channel alpha subunit 8): implicated via orthology, IEA based on para (Dme)
- Scn9a (sodium voltage-gated channel alpha subunit 9): implicated via orthology, IEA based on para (Dme), scn1lab (Dre)

Identifier: DOID:0080422
Synonyms: DEE6; DEE6A; developmental and epileptic encephalopathy 6; developmental and epileptic encephalopathy 6A; Dravet syndromes; early infantile epileptic encephalopathy 6
Parent terms: is a infancy electroclinical syndrome; is a early infantile epileptic encephalopathy; is a autosomal dominant disease; is a developmental and epileptic encephalopathy; is a Myoclonic Epilepsies
